Organism: Caenorhabditis elegans
Source: WormBase development annotations

Genes expressed at this stage: WBPaper00040986 (80):
- alr-1 (Homeobox ARX homolog alr-1)
- ama-1 (DNA-directed RNA polymerase II subunit RPB1)
- attf-4 (AT hook-containing protein attf-4)
- B0310.2 (C2H2-type domain-containing protein;Putative zinc finger protein B0310.2)
- C25D7.10 (TPT domain-containing protein)
- C50F7.5 (Basic proline-rich protein)
- cdc-5L (Cell division cycle 5-like protein)
- ceh-16 (Homeobox protein engrailed-like ceh-16)
- ceh-21 (Homeobox protein ceh-21)
- ceh-32 (Homeobox protein ceh-32)
- ceh-36 (Homeobox protein ceh-36)
- ceh-41 (Homeobox domain-containing protein)
- ceh-43 (Homeobox domain-containing protein;Homeobox protein ceh-43)
- ceh-6 (Homeobox protein ceh-6)
- cep-1 (Transcription factor cep-1)
- cnd-1 (Neurogenic differentiation factor 1)
- dhhc-10 (Palmitoyltransferase)
- die-1 (C2H2-type domain-containing protein)
- dpl-1 (Transcription factor dpl-1)
- dpy-31 (Zinc metalloproteinase dpy-31)
- dsl-1 (Delta-like protein dsl-1)
- eef-1A.1 (Elongation factor 1-alpha)
- egl-27 (Egg-laying defective protein 27;GATA-type domain-containing protein)
- egl-5 (Homeobox protein egl-5)
- elt-1 (GATA-type domain-containing protein;Transcription factor elt-1)
- elt-6 (Transcription factor elt-6)
- eor-1 (C2H2-type domain-containing protein;Zinc finger protein)
- F16B12.6 (DUF7747 domain-containing protein)
- F21D5.9 (C2H2-type domain-containing protein)
- fkh-4 (Forkhead box protein fkh-4)
- gadr-1 (pseudo)
- ges-1 (Gut esterase 1)
- glp-1 (glp-1/Notch intracellular domain)
- hlh-16 (BHLH domain-containing protein)
- hlh-3 (Helix-loop-helix protein 3)
- lin-11 (Protein lin-11)
- lin-26 (Transcription factor lin-26)
- lin-32 (Protein lin-32)
- lin-39 (Homeobox protein lin-39)
- lsy-27 (Zinc finger protein lsy-27)
- mab-5 (Homeobox protein mab-5)
- madf-10 (MADF domain-containing protein)
- mep-1 (MOG interacting and ectopic P-granules protein 1)
- mir-57 (ncRNA)
- mnm-2 (Zinc finger protein mnm-2)
- moe-3 (CCCH-type zinc finger protein moe-3)
- myrf-2 (Myelin regulatory factor homolog 2, N-terminal)
- nfyb-1 (Nuclear transcription factor Y subunit nfyb-1)
- nhr-171 (Nuclear receptor domain-containing protein)
- nhr-2 (Nuclear hormone receptor family member nhr-2)
- nhr-23 (Nuclear hormone receptor family member nhr-23)
- nhr-25 (Nuclear hormone receptor family member nhr-25)
- nhr-49 (NR LBD domain-containing protein;Nuclear hormone receptor family member nhr-49)
- nhr-67 (Nuclear hormone receptor family member nhr-67)
- nhr-68 (NR LBD domain-containing protein;Nuclear hormone receptor family member nhr-68)
- nhr-69 (Nuclear hormone receptor family member nhr-69)
- pal-1 (Homeobox protein pal-1)
- pbrm-1 (Bromo domain-containing protein;HMG box domain-containing protein)
- pgp-3 (Multidrug resistance protein pgp-3)
- pha-4 (Defective pharyngeal development protein 4)
- pros-1 (Homeobox protein prospero homolog 1)
- R144.3 (C2H2-type domain-containing protein)
- rad-54.L2 (Helicase ARIP4;Helicase ATP-binding domain-containing protein)
- rbm-26 (C3H1-type domain-containing protein;RRM domain-containing protein)
- saeg-2 (Suppressor of activated egl-4 protein 2)
- sdz-28 (BTB domain-containing protein)
- sma-9 (Transcription factor sma-9)
- sup-37 (C2H2-type domain-containing protein)
- swsn-7 (ARID domain-containing protein;SWI/SNF chromatin remodeling complex subunit swsn-7)
- T22C8.3 (C2H2-type domain-containing protein)
- tbx-11 (Putative T-box protein 11)
- tbx-35 (T-box transcription factor tbx-35)
- tbx-8 (T-box transcription factor tbx-8)
- tbx-9 (T-box transcription factor tbx-9)
- tlp-1 (Zinc finger protein tlp-1)
- tps-2 (Alpha,alpha-trehalose-phosphate synthase;Trehalose-6-phosphate phosphatase C-terminal domain-containing protein)
- ttx-3 (LIM/homeobox protein ttx-3)
- unc-130 (Forkhead box protein unc-130)
- vab-7 (Homeobox protein vab-7)
- zip-8 (bZIP transcription factor 8)

Life stage: 284 min post first-cleavage Ce
The time period encompassing the 284th minute post first cleavage at 20 Centigrade with respect to Sulston's lineage tree.
Identifier: WBls:0000395
Parent terms: is a occurrent; is a C. elegans life stage occurring during gastrulation; part of gastrulating embryo Ce
